abnormal cranial suture morphology
Mus musculus, Mouse Genome Informatics, Mammalian Phenotype annotations of single-gene genotypes

any structural anomaly of the dense, fibrous connective tissue joint between the bones of the head

Identifier: MP:0002835
Synonyms: abnormal cranial sutures
Parent terms: is a abnormal cranium morphology; is a abnormal craniofacial suture morphology
Child terms with annotated genes: abnormal fontanelle morphology (26); abnormal coronal suture morphology (14); abnormal lambdoid suture morphology (8); abnormal metopic suture morphology (11); abnormal sagittal suture morphology (15); wide cranial sutures (26); cranial suture sclerosis (1)

Genes whose perturbation gives this phenotype (17):
- Amer1 (APC membrane recruitment 1): Amer1<tm1.2Nbar>/Y PMID:21571217
- Antxr1 (anthrax toxin receptor 1): Antxr1<tm1.2Bstc>/Antxr1<tm1.2Bstc> PMID:19622764
- Atr (ataxia telangiectasia and Rad3 related): Atr<tm1Ofc>/Atr<tm1Ofc> PMID:19620979
- Fgf18 (fibroblast growth factor 18): Fgf18<tm1Dor>/Fgf18<tm1Dor> PMID:11937493
- Fgfr3 (fibroblast growth factor receptor 3): Fgfr3<tm1.1Aomw>/Fgfr3<+> PMID:19086028
- Frem1 (Fras1 related extracellular matrix protein 1): Frem1<bat>/Frem1<+> PMID:21931569; Frem1<tm1Ksek>/Frem1<+> PMID:21931569
- Gy (gyro deletion region): Gy/Y PMID:1962291
- Lmna (lamin A): Lmna<tm1Lgf>/Lmna<+> PMID:16862216; Lmna<Dhe>/Lmna<+> PMID:20376364
- Lmx1b (LIM homeobox transcription factor 1 beta): Lmx1b<tm1Rjo>/Lmx1b<tm1Rjo> PMID:9664684
- Mmp14 (matrix metallopeptidase 14 (membrane-inserted)): Mmp14<tm1Hbh>/Mmp14<tm1Hbh> PMID:10520996; Mmp14<tm1Ktry>/Mmp14<tm1Ktry> PMID:10737763
- Mn1 (Mn1 proto-oncogene, transcriptional regulator): Mn1<tm1Ecz>/Mn1<+> PMID:15870292
- Nfix (nuclear factor I/X): Nfix<tm1Aes>/Nfix<tm1Aes> PMID:17353270
- Phex (phosphate regulating endopeptidase homolog, X-linked): Phex<Hyp>/Y PMID:1962291; Phex<Hyp>/Phex<Hyp> PMID:1962291
- Runx2 (runt related transcription factor 2): Runx2<tm1Jals>/Runx2<tm1Jals> PMID:19028669
- Socs7 (suppressor of cytokine signaling 7): Socs7<tm1Wsa>/Socs7<tm1Wsa> PMID:15494444
- Tnfsf11 (tumor necrosis factor (ligand) superfamily, member 11): Tnfsf11<gum>/Tnfsf11<gum> PMID:26234751
- Zmpste24 (zinc metallopeptidase, STE24): Zmpste24<tm1Sgy>/Zmpste24<tm1Sgy> PMID:12235369

Further genes annotated to more specific terms (55):
Alkbh1 Ankrd11 Ano6 Anxa1 Arl6 Atf4 Axin2 Bmper Bnc2 Casp3 Ccd Crebbp Csgalnact1 Ctsk Dbf Dlx5 Dnmt3b Ednra Ehmt1 Fgfr2 Gdf6 Gli3 Gsk3a Hspg2 Hyal2
Hydin Ibsp Ift88 Itgb1bp1 Kat6b Lmnb1 Mbtd1 Mks1 Mmp2 Msx1 Pmm2 Prkra Psen1 Ptch1 Rps6ka3 Sh3pxd2b sho Sik3 Sox11 Sp3 Suco Tbx1 Tfpi Tgfb2 Thra
Thrb Tmco1 Tmem53 Vegfa Wnt9a
